Disease: autosomal dominant intellectual developmental disorder 67
Species: Homo sapiens
Database: Alliance of Genome Resources disease annotations
Description: An autosomal dominant intellectual developmental disorder characterized by global developmental delay with variably impaired intellectual development apparent from infancy or early childhood that has material basis in heterozygous mutation in the GRIA1 gene on chromosome 5q33.
Identifier: DOID:0061040
Synonyms: autosomal dominant mental retardation 67; MRD67
Parent terms: is a autosomal dominant intellectual developmental disorder
Evidence codes: IAGP association of genotype and phenotype

Associated genes (1):
- GRIA1 (glutamate ionotropic receptor AMPA type subunit 1): implicated, IAGP
